GO term: positive regulation of cerebellar granule cell precursor proliferation
Species: Rattus norvegicus
Database: Gene Ontology annotations
Description: The process that activates or increases the rate or extent of granule cell precursor proliferation.
Identifier: GO:0021940
Synonyms: up regulation of granule cell precursor proliferation; up-regulation of granule cell precursor proliferation; upregulation of granule cell precursor proliferation
Parent terms: is a regulation of cerebellar granule cell precursor proliferation; is a positive regulation of neural precursor cell proliferation
Regulates: positively regulates cerebellar granule cell precursor proliferation
Aspect: biological process
Evidence codes: ISO sequence orthology

Genes annotated directly: acts upstream of or within, ISO (5):
Fgf2 Igf1 Egf Shh Gpr37l1
